Organism: Homo sapiens
Source: miEAA, GO Annotations indirect mature

microRNAs (2):
- hsa-miR-223-3p
- hsa-miR-26b-5p

microRNA set: CD8-positive, alpha-beta T cell lineage commitment (GO:0043375)
